Organism: Homo sapiens
Source: miEAA, NPInter mature

microRNAs (11):
hsa-miR-877-3p, hsa-miR-647, hsa-miR-4270, hsa-miR-3126-3p, hsa-miR-1304-5p, hsa-miR-3125, hsa-miR-423-3p, hsa-miR-1912-3p, hsa-miR-623, hsa-miR-3155a, hsa-miR-2276-3p

microRNA set: BCAN
